GO term: CBF3 complex
Species: Candida tropicalis MYA-3404
Database: Gene Ontology annotations
Description: A multisubunit protein complex that binds to centromeric DNA and initiates kinetochore assembly. In yeast, this complex consists of four subunits, namely Ctf13p, Skp1p, Cep3p and Cbf2p.
Identifier: GO:0031518
Parent terms: is a nuclear protein-containing complex; part of chromosome, centromeric region
Aspect: cellular component
Evidence codes: IEA electronic annotation

Genes annotated directly (1):
- SKP1 (SCF ubiquitin ligase subunit): part of, IEA
